# ALX4 (ALX homeobox 4)

Organism: Homo sapiens
Source: ChEA3 tissue library, other lower GI
Content: genes co-expressed with the factor in samples of this tissue

Co-expressed genes (300):
ALPK2, CDH2, PRAMEF8, AC254944.1, TRIM53BP, PRDM13, TRIM53AP, RP11-134E15.1, SLC7A5, MAGEA12, IGFL1P1, OR2T3, RP11-548K12.4, RP11-529A4.4, TRIM43B, MAGEC1, TRIM43, TRIM49C, SSX1, SOSTDC1, TRIM49, CRIPTOP7, FLG, AC009237.17, AC009238.7,
HOXC13, MAGEC2, LRRN4, GJA8, LEUTX, PRAMEF2, IGFL1, EYA4, CDH6, CTD-2127O16.2, KRT75, CTC-432M15.3, AC009237.16, FOXR2, RP11-554D14.4, TRIM53CP, CLDN16, SSX2, MRGPRX1, KRT6A, FKBP1AP2, RP11-432M8.17, PRAMEF7, TRIM48, TRBV7-4,
RP11-688H10.1, SUMO2P1, FAT2, MAGEA11, SPOCK2, PRAMEF34P, TRIM49D1, GTF3AP2, CTC-459F4.7, RP4-789D17.4, RP11-432M8.11, MRPL45P1, TAF9P3, AC002075.3, RASSF8, RP1-253B10.1, WFDC9, CT47A7, RP11-811I15.1, H2BW1, CCNI, AC005758.1, CDK15, FSCB, ABLIM1,
AC009238.8, OR1F1, GYG1P2, RP11-432M8.9, PDSS1P2, RP11-480D4.4, RP11-415I12.2, SBK2, MARK2P5, SELENOV, RP11-322L17.1, LONRF2P1, CSNK2A2, PRAMEF12, MYL7, UBTFL3, TRBV5-4, TRIM51BP, RGS7, AC093698.4, OR13K1P, PRAMEF27, PRAMEF5, TRBV5-7, AL034550.1,
RP11-807H22.6, SLC6A15, TRBV5-8, CTC-534B23.1, TRBV7-7, HMGN1P17, RP11-554D14.3, WNT10A, UPK3B, RP11-366M4.19, KLK5, RIMKLBP1, TENT5D, SOD2P1, OR2W3, AJUBA, H2AC9P, GPR45, AMBN, MRPL49P2, PCDHGC4, ACTN4, SYS1-DBNDD2, RPL31P61, MBD3L2,
MTND2P23, DHFRP1, AC090774.2, AP000705.6, OR2T2, RP11-321E2.8, HMGN1P2, BCRP9, SCRN1, RP4-775C13.3, GAL3ST3, EPHA7, CARS1P2, AC104389.32, OR5AW1P, KRT80, RP11-447G11.1, RNASEH1P2, KIRREL1, RP11-466C23.5, RP1-179P9.3, ASNS, UCHL1, COL11A1, RP11-548B3.3,
RP11-698E18.1, CLDN1, OVOL3, PDCL2, PLK2, CTB-161J7.2, OR2T11, OR51M1, RP11-50D9.4, ABCA4, OR51B8P, HEG1, AMOTL2, SLC38A8, RP11-123C21.1, TARDBPP1, RP11-746M1.2, GRIN2B, TRIM49B, GRID2, TXNRD1, OR7E19P, MBD3L3, TBX20, VIT,
RP11-25D10.2, KRTAP19-7, PRPF19P1, RARRES2P8, RP11-478L17.1, SSU72L1, RP11-321E2.13, MID1, RP11-69L16.6, SSU72L4, RP11-252I13.1, SSU72L6, CALHM4, RP11-287D1.3, RP11-520B13.8, EPCIP, RP11-432M8.8, RP11-680E19.2, CSE1L, RP11-677M14.5, RDH8, HEATR1, MAP1B, RP11-1113L8.6, NXPH4,
RP11-214K3.5, AC021876.4, OTX1, TRBV17, SLC48A1, ZIC2, AC079741.2, SNRPD2P2, MAGEA3, GNG5B, PCDHGB5, SSX2B, PTPN13, TEX36, EPRS1, RP11-188I24.1, SENP1, UBE4B, RP11-927P21.6, ZIC5, WFDC13, BP-2171C21.5, SCAF4, EMX1, ATP6V1E1P1,
RP5-1163L11.2, FADS1, RP11-560I19.2, ZIC4, GATAD2B, TRBV12-5, WFDC10A, RPSAP44, SAMD4B, OR2G6, TRBV12-2, CRLS1, YWHAEP1, ZIC1, LGALS14, TRIP13, YBX1, ENTREP2, DLX4, POM121L2, DDI2, APLP1, SH3BP4, ANKRD1, PRAMEF14,
ZNF619P1, LL0XNC01-138C3.2, CPNE4, SLC41A1, HIVEP1, CSRNP3, ANKH, RP11-592P9.3, KCNB2, ANKRD27, RPL12P29, CES5AP1, RPE65, RP11-735A19.2, OR2T34, PASD1, OR10A3, RCC2P4, PPP4R3C, UBA2, RP5-1158E12.2, NOX3, CPA4, DPY19L2P5, LCE5A,
DLX2, RP11-198M15.1, GAL3ST2, TRBV7-8, FIGN, PODXL, AC090094.1, RP11-12D5.3, AC114776.1, OR5P1P, HIGD1AP15, RP11-9G10.1, RP11-286B5.1, L1CAM, RP11-702C7.2, RP11-554D14.5, RP11-419C19.1, MBD3L4, NKX2-4, CTC-756D1.1, RP11-167P23.4, CTD-2535P7.2, PRAMEF4, RP11-1079J22.1, RP11-1324A7.2
